Organism: Homo sapiens
Source: CellMarker 2.0
Tissue: Adipose tissue
Condition: normal

Marker genes (3):
- KRT19 (keratin 19): experiment (PMID 34260927)
- MSLN (mesothelin): experiment (PMID 34260927)
- UPK3B (uroplakin 3B): experiment (PMID 34260927)

Cell type: Mesothelial cell, Adipose tissue
Cell Ontology: CL:0000077
Papers: Mesothelial cells are not a source of adipocytes in mice. Cell reports 2021 (PMID 34260927)
